Gene set: CCDC33
Species: Homo sapiens
Database: Harmonizome dataset Pathway Commons Protein-Protein Interactions
Description: coiled-coil domain containing 33.  (NCBI Entrez Gene Database, 80125)
Link: http://www.ncbi.nlm.nih.gov/gene/80125
Set type: interacting protein
Association: protein-protein associations from low-throughput or high-throughput protein-protein interaction data
Measurement: association by data aggregation

Genes (36):
APP, ARIH2, ARNT2, CALCOCO2, CCDC85B, CEP57, DGCR6, DVL2, EAF1, EHMT2, FAM124A, FSBP, FXR2, HGS, HOOK2, KHDRBS3, KXD1, MDFI, NECAB2, NINL, PARP2, PLSCR1, PPP2R3C, PRKAB2, RAD54B,
RBMX, RHOXF2, STK16, TRAF2, TRIM37, TSC22D4, UBQLN4, USHBP1, ZBTB8A, ZBTB8B, ZNRD2
